Organism: Drosophila melanogaster
Source: FlyEnrichr library GO Biological Process 2018
Set type: genes annotated to a Gene Ontology biological process

Genes (140):
- sff (sugar-free frosting)
- par-1 (par-1)
- Sik2 (Salt-inducible kinase 2)
- CG8565 (uncharacterized protein)
- niki (nimA-like kinase)
- Nrk (Neurospecific receptor kinase)
- Wnk (Wnk kinase)
- CG3277 (uncharacterized protein)
- CG4839 (uncharacterized protein)
- sgg (shaggy)
- CkIIalpha (casein kinase IIalpha)
- CG6800 (uncharacterized protein)
- grp (grapes)
- CG9962 (uncharacterized protein)
- AMPKalpha (AMP-activated protein kinase alpha subunit)
- Mos (Mos oncogene)
- bsd (back seat driver)
- Pask (PAS kinase)
- KP78a (KP78a)
- sti (sticky)
- cdi (center divider)
- SRPK (SR Protein Kinase)
- inaC (inactivation no afterpotential C)
- Nak (Numb-associated kinase)
- CG10177 (uncharacterized protein)
- Pkcdelta (Protein kinase C delta)
- Lrrk (Leucine-rich repeat kinase)
- CG7156 (uncharacterized protein)
- Cdc2rk (Cdc2-related kinase)
- hpo (hippo)
- CG17698 (uncharacterized protein)
- Ssl (Suppressor of Stellate-like)
- CG3631 (uncharacterized protein)
- RIOK1 (RIO kinase 1)
- CaMKI (Calcium/calmodulin-dependent protein kinase I)
- smal (smoke alarm)
- Pdk1 (Phosphoinositide-dependent kinase 1)
- Tak1 (TGF-beta activated kinase 1)
- Incenp (Inner centromere protein)
- Lk6 (Lk6 kinase)
- htl (heartless)
- sev (sevenless)
- Ask1 (Apoptotic signal-regulating kinase 1)
- CG7766 (uncharacterized protein)
- Abl (Abl tyrosine kinase)
- Ret (Ret oncogene)
- gish (gilgamesh)
- ksr (kinase suppressor of ras)
- KP78b (KP78b)
- CG4945 (uncharacterized protein)
- Raf (Raf oncogene)
- Src64B (Src oncogene at 64B)
- Shark (SH2 ankyrin repeat kinase)
- Lkb1 (Lkb1 kinase)
- p38b (p38b MAP kinase)
- tefu (telomere fusion)
- Mekk1 (Mekk1)
- S6KL (S6 Kinase Like)
- Cad96Ca (Cadherin 96Ca)
- pll (pelle)
- bsk (basket)
- p38c (p38c MAP kinase)
- Eip63E (Ecdysone-induced protein 63E)
- Ack (Activated Cdc42 kinase)
- rl (rolled)
- Ack-like (Activated Cdc42 kinase-like)
- Pkg21D (Protein kinase, cGMP-dependent at 21D)
- btl (breathless)
- mnb (minibrain)
- nonC (no-on-and-no-off transient C)
- tkv (thickveins)
- Cdc7 (Cdc7 kinase)
- Sik3 (Salt-inducible kinase 3)
- meng (meng-po)
- Tfb4 (Transcription factor B4)
- Egfr (Epidermal growth factor receptor)
- for (foraging)
- Pkc98E (Protein C kinase 98E)
- png (pan gu)
- CG31643 (uncharacterized protein)
- Pi3K59F (Phosphatidylinositol 3-kinase 59F)
- S6k (Ribosomal protein S6 kinase)
- IKKepsilon (I-kappaB kinase epsilon)
- Aduk (Another Drosophila Unc-51-like kinase)
- fj (four-jointed)
- Tfb1 (Transcription factor B1)
- Hsp67Bc (Heat shock gene 67Bc)
- Strn-Mlck (Stretchin-Mlck)
- Cks30A (Cyclin-dependent kinase subunit 30A)
- Myt1 (Myt1)
- PEK (pancreatic eIF-2alpha kinase)
- sax (saxophone)
- bt (bent)
- MAPk-Ak2 (MAP kinase activated protein-kinase-2)
- aux (auxilin)
- hay (haywire)
- CG4629 (uncharacterized protein)
- CG1227 (uncharacterized protein)
- Tssk (Testis-specific serine/threonine kinase)
- Cdk12 (Cyclin-dependent kinase 12)
- Tie (Tie-like receptor tyrosine kinase)
- CaMKII (Calcium/calmodulin-dependent protein kinase II)
- CG8475 (uncharacterized protein)
- l(2)efl (lethal (2) essential for life)
- wnd (wallenda)
- awd (abnormal wing discs)
- Atg1 (Autophagy-related 1)
- Pi3K92E (Phosphatidylinositol 3-kinase 92E)
- CG7094 (uncharacterized protein)
- fu (fused)
- Dsor1 (Downstream of raf1)
- wit (wishful thinking)
- lic (licorne)
- babo (baboon)
- CG9886 (uncharacterized protein)
- p38a (p38a MAP kinase)
- CkIalpha (Casein kinase Ialpha)
- fray (frayed)
- IKKbeta (I-kappaB kinase beta)
- Fak (Focal adhesion kinase)
- hppy (happyhour)
- Hipk (Homeodomain interacting protein kinase)
- Tlk (Tousled-like kinase)
- CG12147 (uncharacterized protein)
- Btk (Bruton tyrosine kinase)
- Pk34A (Protein kinase at 34A)
- ball (ballchen)
- Pak (p21-activated kinase)
- Pkc53E (Protein C kinase 53E)
- CG2577 (uncharacterized protein)
- nmo (nemo)
- Eph (Eph receptor tyrosine kinase)
- BubR1 (Bub1-related kinase)
- slpr (slipper)
- Vps15 (Vacuolar protein sorting 15)
- Erk7 (Extracellularly regulated kinase 7)
- Haspin (haspin)
- Akt (Akt kinase)
- Adck1 (aarF domain containing kinase 1)
- Ptpmeg (Protein tyrosine phosphatase Meg)

Set: protein phosphorylation (GO:0006468)
